Organism: Homo sapiens
Source: Rat Genome Database disease ontology annotations
Evidence codes: ISO sequence orthology

Genes annotated directly (1):
- RUNX2 (RUNX family transcription factor 2): treatment, ISO PMID:28363435

Disease: glucocorticoid-induced osteoporosis
An osteoporosis caused by chronic glucocorticoid use. Glucocorticoids impair the replication, differentiation and function of osteoblasts and induce the apoptosis of mature osteoblasts and osteocytes; the also favor osteoclastogenesis leading to an increase in bone resorption.
Identifier: DOID:0060343
Parent terms: is a osteoporosis
